Compound: XMD14-99
Species: Homo sapiens
Database: DSigDB
Evidence: kinase inhibitor profiling, LINCS panel

Targets (23):
- CAMK1 (calcium/calmodulin dependent protein kinase I): 0.8% of control activity at 10uM
- CAMKK1 (calcium/calmodulin dependent protein kinase kinase 1): 6.3% of control activity at 10uM
- ROS1 (ROS proto-oncogene 1, receptor tyrosine kinase): 11.0% of control activity at 10uM
- TAOK2 (TAO kinase 2): 8.2% of control activity at 10uM
- DCLK3 (doublecortin like kinase 3): 14.0% of control activity at 10uM
- MAPK7 (mitogen-activated protein kinase 7): 14.0% of control activity at 10uM
- CAMKK2 (calcium/calmodulin dependent protein kinase kinase 2): 14.0% of control activity at 10uM
- SLK (STE20 like kinase): 1.6% of control activity at 10uM
- CILK1 (ciliogenesis associated kinase 1): 7.4% of control activity at 10uM
- LTK (leukocyte receptor tyrosine kinase): 4.2% of control activity at 10uM
- DCLK2 (doublecortin like kinase 2): 4.1% of control activity at 10uM
- TAOK3 (TAO kinase 3): 12.0% of control activity at 10uM
- CLK2 (CDC like kinase 2): 13.0% of control activity at 10uM
- ALK (ALK receptor tyrosine kinase): 0.4% of control activity at 10uM
- CDK4 (cyclin dependent kinase 4): 0.4% of control activity at 10uM; 2.3% of control activity at 10uM
- RPS6KA2 (ribosomal protein S6 kinase A2): 2.9% of control activity at 10uM
- CDK11A (cyclin dependent kinase 11A): 3.6% of control activity at 10uM
- CLK3 (CDC like kinase 3): 2.0% of control activity at 10uM
- EPHB3 (EPH receptor B3): 0.0% of control activity at 10uM
- DCLK1 (doublecortin like kinase 1): 3.0% of control activity at 10uM
- TRPM6 (transient receptor potential cation channel subfamily M member 6): 5.2% of control activity at 10uM
- CDK7 (cyclin dependent kinase 7): 2.8% of control activity at 10uM
- CDK11B (cyclin dependent kinase 11B): 5.3% of control activity at 10uM
